modification-dependent protein catabolic process (GO:0019941)
Saccharomyces cerevisiae, YeastEnrichr library GO Biological Process 2018

Set type: genes annotated to a Gene Ontology biological process

Genes (66):
- RPN9 (proteasome regulatory particle lid subunit RPN9)
- RKR1 (ubiquitin-protein ligase RKR1)
- UBC7 (E2 ubiquitin-conjugating protein UBC7)
- SEM1 (proteasome regulatory particle lid subunit SEM1)
- PSH1 (ubiquitin-protein ligase PSH1)
- ASI3 (putative ubiquitin-protein ligase ASI3)
- SAN1 (ubiquitin-protein ligase SAN1)
- CDC34 (SCF E2 ubiquitin-protein ligase catalytic subunit CDC34)
- RPN10 (proteasome regulatory particle base subunit RPN10)
- RPN12 (proteasome regulatory particle lid subunit RPN12)
- UBA1 (E1 ubiquitin-activating protein UBA1)
- ELC1 (elongin C)
- RTT101 (cullin RTT101)
- RPS31 (ubiquitin-40S ribosomal protein eS31 RPS31 fusion protein)
- RPL40B (ubiquitin-60S ribosomal protein eL40 RPL40B fusion protein)
- ASI1 (putative ubiquitin-protein ligase ASI1)
- RPN8 (proteasome regulatory particle lid subunit RPN8)
- UBX7 (Ubx7p)
- UBC8 (E2 ubiquitin-conjugating protein UBC8)
- DMA2 (ubiquitin-conjugating protein DMA2)
- ASI2 (Asi2p)
- UBX6 (Ubx6p)
- ELA1 (elongin A)
- DEF1 (DNA damage-responsive RNA polymerase-degradation factor DEF1)
- UMP1 (Ump1p)
- DMA1 (ubiquitin-conjugating protein DMA1)
- RSP5 (NEDD4 family E3 ubiquitin-protein ligase)
- CDC53 (cullin CDC53)
- RPN2 (proteasome regulatory particle base subunit RPN2)
- CUL3 (cullin CUL3)
- UBC1 (E2 ubiquitin-conjugating protein UBC1)
- RPT2 (proteasome regulatory particle base subunit RPT2)
- UBR2 (putative ubiquitin-protein ligase UBR2)
- NAS2 (Nas2p)
- RPT5 (proteasome regulatory particle base subunit RPT5)
- RPN6 (proteasome regulatory particle lid subunit RPN6)
- YDJ1 (type I HSP40 co-chaperone YDJ1)
- RAD16 (DNA repair protein RAD16)
- RAD7 (UV-damaged DNA-binding protein RAD7)
- DON1 (Don1p)
- RPN3 (proteasome regulatory particle lid subunit RPN3)
- HRT1 (SCF ubiquitin ligase complex subunit HRT1)
- SLX5 (SUMO-targeted ubiquitin ligase complex subunit SLX5)
- MUB1 (MYND-type zinc finger protein MUB1)
- DIA2 (DNA-binding SCF ubiquitin ligase subunit DIA2)
- RPT1 (proteasome regulatory particle base subunit RPT1)
- GPB1 (Gpb1p)
- BSD2 (Bsd2p)
- RAD6 (E2 ubiquitin-conjugating protein RAD6)
- CDC4 (SCF ubiquitin ligase complex subunit CDC4)
- RPL40A (ubiquitin-60S ribosomal protein eL40 RPL40A fusion protein)
- YRB1 (Ran GTPase-binding protein YRB1)
- RPN1 (proteasome regulatory particle base subunit RPN1)
- RPN7 (proteasome regulatory particle lid subunit RPN7)
- DDI1 (Ddi1p)
- UBC5 (E2 ubiquitin-conjugating protein UBC5)
- RPT3 (proteasome regulatory particle base subunit RPT3)
- RPN13 (proteasome regulatory particle lid subunit RPN13)
- DOA4 (ubiquitin-specific protease DOA4)
- NPL4 (nuclear protein localization protein 4)
- BRO1 (Bro1p)
- RPN14 (Rpn14p)
- MDM30 (SCF ubiquitin ligase complex subunit MDM30)
- UBC4 (E2 ubiquitin-conjugating protein UBC4)
- CUE5 (ubiquitin-binding protein CUE5)
- RMD5 (ubiquitin-protein ligase RMD5)
